# gait

Organism: Homo sapiens
Source: Harmonizome dataset GeneRIF Biological Term Annotations
Set type: biological term
Association: gene-biological term associations from literature-supported statements describing functions of genes
Measurement: association by literature curation

Genes (23):
ACE ACTN3 APOE APP ATP8A2 ATXN1 CA8 COMT EPRS1 FMR1 HERC2 ITPR1 JARID2 LRRK2 NKX2-1 PANK2 POLG SCN1A SLC2A1 SOD1 SPG7 SPTBN2 VLDLR
